ASCL5 (achaete-scute family bHLH transcription factor 5)
Homo sapiens, ChEA3 tissue library, muscle

Content: genes co-expressed with the factor in samples of this tissue

Co-expressed genes (300):
POLDIP2 RP11-50E11.2 PPP1R2 RP11-96L14.7 RP11-505K9.4 RP11-204M4.2 RP11-73B2.6 SFTA2 TDH GLUD1P6 VPS11 SIGLEC22P MT1X BP-2171C21.2 PAIP2 LINC00674 RNASE2 CTD-2285G11.1 RP5-937E21.8 HSFY2 AC025263.3 RNASE7 REG3A CPLX3 CEACAM20
RP11-1223D19.2 UOX LMAN1L PPP1R2P1 RP11-433C9.3 GS1-600G8.4 MUC22 SAA2-SAA4 SMIM2 AC144568.4 CYP4A26P RP3-465N24.5 RP11-343C2.7 OR8T1P TMEM247 FAM25A RP11-343C2.9 SRD5A2 SIGLEC6 RP11-402G3.5 RP11-702H23.2 MS4A15 RP11-15B24.3 IGHE HCG27
AC090958.5 ENPP7P3 AC004381.8 RP11-213G2.1 PGBD4P3 RP11-322N21.2 GPR146 CYP4F2 KRTAP5-2 ACR FAM187B2P RP11-262H14.11 ABHD16A GIMD1 RP11-586K12.13 RP11-131M6.1 PDZK1P1 SPDYE18 CAPN3 ANTXRLP1 FAM25BP MRPL35P3 OR5H5P C11orf97 CLEC20A
C3orf85 RP11-382B18.5 OOSP1 RP11-746M1.8 WHR1B AC003958.1 KRT41P RP11-322E11.6 RP11-1221G12.2 ANKRD62P1 DEFB109B RP11-403I13.4 PFN1P3 RNF186 HLA-DRB6 PGA5 PSPC1P1 RP11-885B4.2 OR7E101P RP11-795F19.5 XXBAC-BPG181B23.6 CTC-479C5.6 YTHDF3 TRIM26BP TRDC
RP11-84A14.6 OR5BK1P RP11-81A22.5 DEFB131A TSSK1A ACOT6 XX-FW81066F1.2 RP11-369J21.13 ANTXRL MISFA RP11-848G14.2 RNF2P1 XXBAC-BPG32J3.20 RP4-614O4.11 TCL1B KCNE2 SPTLC1P1 PRSS2 RP11-294C11.9 RNY4P13 RP11-141C7.5 HSD3B1 CTD-2313N18.7 HCG22 TMEM61
MIPEPP3 RP11-69H7.2 AC005779.2 GJB4 NME2P1 KIZ PIK3R6 DEFB109D RP11-553K23.2 PRSS51 AP002884.2 PARP4P3 RP11-508N22.9 RP11-346J10.2 AC131097.4 LILRA3 NCBP2L IMPA1P1 RP11-23J9.7 RP11-403P17.5 OR4N2 CTD-2547E10.6 ATXN3L PTCHD3P1 RP11-403I13.9
RP11-697N18.3 AL365273.1 OR5BT1P CCDC196 SNX18P26 ALPP ACMSD PINK1 RAB40AL PPP1R2P6 AC010547.9 RP11-77K12.5 ESRRAP2 GOLGA8M PKD1L3 RP11-613H2.1 CALHM6 CYP4F25P AC005255.5 PPP1R2P2 AC007389.1 RP11-55J15.2 SMURF2P1 RP11-440I14.4 RP11-106M3.2
GRAMD4P2 NUPR2 RP11-104G3.2 EEF1DP2 PFN1P4 FCGR1A C3orf86P IFITM4P RP11-236F9.2 RP11-529I21.2 MGAM2 RP11-475I24.9 CSPG4P5 GLUD1P3 ZFP92 SNX18P2 OR6E1P RP11-402G3.3 RP11-192N10.2 RP11-335G20.7 NFATC3 ENPP7P4 FAM74A3 RPSAP41 ULK4P2
GS1-259H13.13 CHST4 SERGEF RP11-844P9.2 CTD-2666L21.1 TPTE2P3 OR4A40P RP11-1223D19.1 RNASE3 AC009120.3 RP11-303G3.6 TEX21P CYP2G1P AGAP13P RP13-644M16.4 KRT18P12 RP11-506K19.1 RP11-474N8.9 RP11-119D9.4 GPR79P SULT1A3 AC243587.1 HMGN2P5 AGAP10P CSPG4P3Y
KIAA0040 NBPF5P GCSHP3 PGA4 CSPG4P4Y RP11-206L10.8 TRGV3 RP11-466P24.5 CELF6 CD99P1 AC018804.6 UBE2Q2P6 RP11-741G21.1 ZBTB45P1 RAB44 ACSM4 RP11-672F9.1 RP11-407P15.1 RPS21P4 C20orf204 TEX12 AC090774.2 THTPA RP11-43F13.1 NOL12
RP11-248C1.3 DPPA2P4 TRGV2 RP11-108M9.5 LA16C-306E5.2 RP11-496H1.1 TRGV4 NR2E3 RP11-746M1.2 HMGN2P27 RP11-113K21.3 ABCB1 FKBP4 FRG2KP CTC-295J13.3 SPINK7 SASH3 OR2C3 RP11-23J9.6 RP11-763B22.3 GRIFIN RP11-119F19.4 ENDOU TIRAP TTC36
RP11-486O13.5 RP11-274B21.13 RP11-536P16.4 LINC00431 MANEAL RP11-6L6.2 TMEM238L AC016582.2 AC092835.2 NRN1L MOXD2P ATE1OSP H3P4 TMED6 TMEM265 RP11-392E22.5 RP11-157L3.6 TMEM139 E2F4 RP11-193F5.4 HMGN2P20 NKX6-2 CYP4F29P RP11-145E5.5 RP11-294C11.11
